background diabetic retinopathy
Saccharomyces cerevisiae S288C, Alliance of Genome Resources disease annotations

This is the earliest stage of diabetic retinopathy, which involves damaged blood vessels in the retina beginning to leak extra fluid and small amounts of blood into the eye.

Identifier: DOID:13208
Synonyms: BDR; non proliferative diabetic retinopathy; nonproliferative diabetic retinopathy; NPDR
Parent terms: is a diabetic retinopathy
Evidence codes: IEA electronic annotation

Associated genes (3):
- CTT1 (catalase T): marker via orthology, IEA based on CAT (Hsa)
- BCK1 (mitogen-activated protein kinase kinase kinase BCK1): marker via orthology, IEA based on MAP3K8 (Hsa)
- CTA1 (catalase A): marker via orthology, IEA based on CAT (Hsa)
